ureter morphogenesis
Rattus norvegicus, Gene Ontology annotations

The process in which the anatomical structures of the ureter are generated and organized. The ureter is a muscular tube that transports urine from the kidney to the urinary bladder.

Identifier: GO:0072197
Parent terms: is a animal organ morphogenesis; is a tube morphogenesis; part of ureter development
Aspect: biological process
Evidence codes: ISO sequence orthology; ISS sequence or structural similarity

Genes annotated directly (3):
- Sox8 (SRY-box transcription factor 8): acts upstream of or within, ISO | involved in, ISS
- Bmp4 (bone morphogenetic protein 4): involved in, ISO
- Pax2 (paired box 2): acts upstream of or within, ISO | involved in, ISO

Genes annotated directly: acts upstream of or within, ISO (6):
Lzts2, Sox9, Mecom, Gata3, Lhx1, Emx2
